microRNA set: regulation of mesoderm development
Species: Homo sapiens
Database: miEAA, miRPathDB GO Biological process mature

microRNAs (2):
- hsa-miR-145-5p
- hsa-miR-203a-3p
